GOBP_RESPONSE_TO_CARBON_DIOXIDE
Mus musculus, MSigDB 2026.2.Mm, GO biological process

response to carbon dioxide

Exact source: GO:0010037

Members (5):
Adcy10, F7, Kcnj16, Slc4a1, Trpa1
